# ZBTB14 (zinc finger and BTB domain containing 14)

Organism: Homo sapiens
Source: ChEA3 tissue library, upper GI
Content: genes co-expressed with the factor in samples of this tissue

Co-expressed genes (300):
BRD7P2, FSTL4, HMGA1P3, RP11-377D9.1, MTCO1P53, KLF3P1, COP1P1, RP11-142L4.3, KCTD9P5, RPL12P24, MYO5BP3, GREB1L, RP3-405J10.5, RPL23AP91, P2RX2, RP11-351E7.2, SALL3, SLC25A12, SUMO4, RP11-463J7.3, RP11-582E3.4, ATP5PDP4, EMBP1, RP11-365D9.1, DHRS12,
RP11-44F21.4, PCMTD1P2, ZNF784, RPS10P28, WFDC2, C7orf25, ZCWPW2, PITPNA, NGF, RP11-550C4.4, SINHCAFP2, RPS24P13, RAB11FIP1, NAP1L4P1, GREP1, ATP5MGL, NUCKS1P1, PLEKHA8P1, FOXE1, PCDHA6, RP11-1109M24.13, RP11-777B9.4, ROR1, CLDN19, SLC13A3,
MTND5P10, RPSAP53, TEKT1, SLC17A4, PRR18, CRB3P1, PCDHGB2, RBMY2FP, TRIM42, RP11-545J16.1, RP11-32B5.2, GAPVD1, FANCF, DEFB122, OR6C71P, RSPH10B2, RPL35P1, AF165138.7, ANKRD65, MLLT10, NPM1P41, IRAK1BP1, SLC12A5, RAX2, KRT8P51,
OR5P3, C2CD4D, RP11-392P7.1, ZSWIM3, CEP70, VSTM2A, CELSR1, CILP2, ZBED8L, RHBDD2, NKAPD1, MSANTD2, RNF182, AC004556.1, RER1, MUC7, PRR5L, SSX7, KMO, CASP14, SOX1, OR7A17, FGF1, TAFA1, CAT,
C8A, FAM187A, AL513412.1, ELF5, ALCAM, HLA-F, GABRA1, ZBTB5, CLBA1, GADD45G, OLIG2, TFF3, ACKR2, RADIL, SAXO2, SH3RF2, MDGA1, SAMD12, HOXC5, KLHDC4, NAA30, AC005776.1, CARD10, PAOX, PLCZ1,
AC013267.1, RPL3L, RBM15, RPEL1, TBX1, ADCYAP1, AC022182.2, MSX2, STK39, AC109829.1, FBXL13, KCTD9P4, ANKRD20A1, SCGB2A1, ADK, ZNF90P1, ALOX5, NME6, PCDHB14, SSC4D, RP11-757C15.4, CDAN1, CDK20, TNK1, RP4-814D15.2,
BLZF2P, HSPE1P27, MVB12A, ATP8A2P1, KB-1396H2.2, RNF125, RP11-543B16.1, KBTBD11-OT1, RP11-130L8.3, CDC20B, ELOVL3, BORCS8, RP4-799P18.5, FYN, LYN, CISD1, DNAJC16, PNLDC1, KCNK1, SYNGR2, NDUFAF5, RP11-478C6.6, MAPDA, NRIP3, FAM185A,
PDZD11, PIH1D2, CILK1, SSX13P, CTD-2369P2.12, SSX3, CD19, RP4-785G19.2, ISCA1P1, CLK2, HOXC4, RPL32P3, POP4, MAS1, EDA, NUP160, SART3, SARAF, GLYATL2, SLC35A1, EEF1A1P25, ADIPOQ, TLCD1, PSTK, MTARC2,
AC015688.3, SIK1, GPR22, HYPK, METTL2B, MROH2B, CCDC85B, CCDC170, FAN1, HRG, AC007325.4, C22orf46P, TASL, NDUFAF6, SKP1, ANKRD36BP1, PIPSL, PPARGC1A, ST13P2, POGK, EFHC2, RP11-95P9.1, ZBED11, FBXO40, SBK1,
FAM32A, SOS1, TTC27, WHAMMP2, MVB12B, FIG4, PGM2L1, FGFBP1, BMPR1A, FBXL2, CYCS, CHN2, SLC35G1, SEC63, HCCS, UBE2V1P1, PIGO, SIX1, RP1-191J18.65, OFCC1, SLC6A8, TRAF6, PRKCD, LCT, GDF10,
SRP19, VWA1, CTD-3145H4.1, ACTR3C, SAMTOR, RP11-758I14.3, UCP3, FBXO5, CT62, PISD, PRSS16, MS4A4E, NOL8, TRIM60P16, HTR4, EPC2, MEOX1, GALNT7, PAX3, FNTA, COLEC11, RP11-157L3.11, KCNJ5, ATP6V1C1, BLZF1,
OR2A9P, GPR180, CTNND2, RNF113A, PSMC3IP, TRPM8, TRMT10A, KANK3, GC, HIGD1B, OR8B6P, ADAM22, NUDT13, SIM1, ZNF141, ZNF276, TNR, SRSF10P1, EXO5, AC073135.8, CICP6, GFM2, DIP2B, ENPP7P10, PON1
